regulation of isotype switching to IgG isotypes
Sus scrofa, Gene Ontology annotations

Any process that modulates the frequency, rate or extent of isotype switching to IgG isotypes.

Identifier: GO:0048302
Synonyms: regulation of class switch recombination to IgG isotypes; regulation of class switching to IgG isotypes; regulation of isotype switch recombination to IgG isotypes
Parent terms: is a regulation of isotype switching
Regulates: regulates isotype switching to IgG isotypes
Child terms with annotated genes: positive regulation of isotype switching to IgG isotypes (3)
Aspect: biological process
Evidence codes: IEA electronic annotation

Genes annotated directly (1):
- SLC15A4 (solute carrier family 15 member 4): involved in, IEA

Further genes annotated to more specific terms (3):
MSH2, PAXIP1, PMS2
